GO term: uroporphyrin-III C-methyltransferase activity
Species: Candida tropicalis MYA-3404
Database: Gene Ontology annotations
Description: Catalysis of the reaction: uroporphyrinogen III + 2 S-adenosyl-L-methionine = precorrin-2 + 2 S-adenosyl-L-homocysteine + H+.
Identifier: GO:0004851
Parent terms: is a C-methyltransferase activity; is a S-adenosylmethionine-dependent methyltransferase activity
Aspect: molecular function
Evidence codes: IEA electronic annotation

Genes annotated directly (1):
- MET1 (uroporphyrinogen-III C-methyltransferase): enables, IEA
